# Elevated circulating thymidine concentration

Organism: Homo sapiens
Source: Human Phenotype Ontology gene annotations

Concentration of thymidine in the blood circulation above the normal range.

Genes with this phenotype in their diseases (2):
- TYMP (thymidine phosphorylase): mitochondrial DNA depletion syndrome 1 (OMIM:603041, 1/1)
- POLG (DNA polymerase gamma, catalytic subunit): mitochondrial DNA depletion syndrome 1 (OMIM:603041, 1/1)

Identifier: HP:0034276
Synonyms: Increased serum thymidine
Parent terms: is a Abnormal circulating pyrimidine concentration
